Organism: Danio rerio
Source: Gene Ontology annotations
Aspect: biological process
Evidence codes: IEA electronic annotation; IMP mutant phenotype

Genes annotated directly (1):
- dld (deltaD): acts upstream of or within, IMP PMID:15689380 | involved in, IEA

GO term: lateral inhibition
Signaling between cells of equivalent developmental potential that results in these cells adopting different developmental fates. An example is the suppression by cells with a particular fate of the adoption of the same fate by surrounding cells.
Identifier: GO:0046331
Parent terms: is a cell-cell signaling involved in cell fate commitment
